# negative regulation of focal adhesion assembly

Organism: Homo sapiens
Source: Gene Ontology annotations
Aspect: biological process
Evidence codes: IBA biological aspect of ancestor; IDA direct assay; IEA electronic annotation; IMP mutant phenotype; ISS sequence or structural similarity; TAS traceable author statement

Any process that stops, prevents, or reduces the frequency, rate or extent of focal adhesion assembly, the establishment and maturation of focal adhesions.

Genes annotated directly (20):
- ACVRL1 (activin A receptor like type 1): involved in, IMP PMID:12453878
- APOD (apolipoprotein D): involved in, IMP PMID:21705670
- ARHGAP6 (Rho GTPase activating protein 6): involved in, IMP PMID:10699171
- CAPN2 (calpain 2): involved in, IMP PMID:39287113
- CLASP2 (cytoplasmic linker associated protein 2): involved in, IMP (occurs in epithelial cell) PMID:24859005
- CORO1C (coronin 1C): involved in, IMP (occurs in intestinal epithelial cell) PMID:19913511
- CUL5 (cullin 5): involved in, IDA PMID:35512830
- DLC1 (DLC1 Rho GTPase activating protein): involved in, IDA PMID:19158340
- DMTN (dematin actin binding protein): involved in, ISS; IEA
- DUSP22 (dual specificity phosphatase 22): involved in, IDA PMID:20018849
- FAM107A (family with sequence similarity 107 member A): involved in, IMP PMID:20543869
- ITGB1BP1 (integrin subunit beta 1 binding protein 1): involved in, IDA PMID:12473654; IBA; IEA
- MMP14 (matrix metallopeptidase 14): involved in, IEA
- PHLDB2 (pleckstrin homology like domain family B member 2): involved in, IMP (occurs in epithelial cell) PMID:24859005
- PTEN (phosphatase and tensin homolog): involved in, IMP PMID:9616126
- RAB40C (RAB40C, member RAS oncogene family): involved in, IMP PMID:35512830
- RCC2 (regulator of chromosome condensation 2): involved in, ISS; IEA
- RNF7 (ring finger protein 7): involved in, IDA PMID:35512830
- SRC (SRC proto-oncogene, non-receptor tyrosine kinase): involved in, ISS
- THBS1 (thrombospondin 1): involved in, TAS PMID:9304800

Identifier: GO:0051895
Synonyms: down regulation of focal adhesion formation; down-regulation of focal adhesion formation; downregulation of focal adhesion formation
Parent terms: is a negative regulation of cell-matrix adhesion; is a regulation of focal adhesion assembly; is a negative regulation of cell-substrate junction organization; is a negative regulation of cell junction assembly
Regulates: negatively regulates focal adhesion assembly
